Organism: Homo sapiens
Source: ChEA3 tissue library, osteoblast
Content: genes co-expressed with the factor in samples of this tissue

Co-expressed genes (300):
NOP53, RPL13, RPL15, RPS8, RPL18A, RPL13A, CERS4, CMBL, RPL5, ZNF581, RPL8, RPL28, RPL10, SHF, EIF3H, RPL36, RPL10A, RPL7A, TPT1, PLTP, CCNB1IP1, RPS3, RPL27A, RPLP2, RPLP1,
RPLP0, RPS16, RPS15, RPL12, DENND2A, RPL14, FDXR, RPS11, RPL21, RPS6, PRKAB1, RPS25, ZNF768, MRPL45, UBXN1, NPW, RPL18, THOC6, CARHSP1, CUEDC2, H1-0, RPS13, USP43, UBALD2, ZNF358,
HCFC1R1, RPSA, POLR1D, SLC12A5, RPL24, OCEL1, NDRG2, RPS5, EIF3L, RPL19, RPL35A, PTOV1, JAGN1, RPL35, RPL23AP42, ATP5MC2, MED28, RPS9, EIF3G, IRF3, LLGL2, TTLL6, RPL27, NAT14, FUZ,
RPS14, RPS26, GPS2, SLC50A1, RPL3, RPL13P12, AIP, NUDT5, TLE2, PDE6B, RPL29, RPUSD3, RPS4X, DNAJC18, RPS10, RND2, KIF5A, AFMID, PIH1D1, MED15P9, PHF19, AC010970.2, H1-10, TMEM18, RPS29,
USE1, THAP3, TMEM216, ARL2, DEAF1, SLC68A1, FAAP20, FBL, CUTC, PSPN, EEF1D, RPL34, DUT, FAHD2B, ECSIT, EEF1G, C17orf75, GPX1, NTPCR, CHEK2, RPS28, POLR3G, PHYHD1, PAAF1, RPS20,
CLNS1A, RPL38, SH2D2A, BAG1, FAU, ING4, APOBEC3G, CDKN2A, ZNF620, MVB12A, OAZ2, GNB5, ZNF524, RPS2, RPS7, LYRM4, POLR2J4, ECI1, MPST, BTF3, MTUS2, TIPE1, ANAPC16, CCDC106, CEACAM1,
RPL37A, COX4I1, GAMT, APOC1, XTBD1, ABCC6P1, U2AF1, PSMB9, ISG20, RACK1, INAVA, OASL, PLAAT4, STK16, SLC15A3, PHPT1, MAF1, RGS14, MIF, TMEM106C, EXOSC5, BCRP2, POLR2H, GNL1, ARRB2,
RPL9, RBM38, TUSC2, RPL23A, ASRGL1, ISG15, LCE1B, NUBP2, IGBP1, NHLH2, SNUPN, COQ5, UCK1, FXYD2, PELP1, STARD10, ZNF511, SEC11A, MAP3K15, PFDN5, RPL17, CYFIP2, UBL7, RMND5B, TECR,
CIB2, RPS19, TAF8, GFER, SUPT4H1, CXCL5, COX5A, FSD1, FLT3LG, TRAPPC5, BOD1, ATP5F1D, EIF3E, MRPL2, ZNF219, UBA52, MRPL48, TRIM69, PPP1R16B, GALK1, NOSIP, PSMB8, RPL6, ZFYVE19, RNF5,
MRPL43, APOE, MACROD1, STXBP2, SNRPD2, COX5B, PLEKHB1, RPS3A, SCAND1, SPSB3, TM7SF2, ADAMTS7P4, TKT, HIGD2A, ATPAF1, PAIP2, MRPL10, PLSCR1, NFKBIL1, ATRAID, UBE2D2, CA11, PNKD, RRAD, MYL6B,
MRPS34, IK, CCL5, INPP5D, NINJ1, DYNLRB1, IFITM1, RPS18, RPS21, ATP5MG, SAP18, OGG1, PCBP2, MAT2B, EBPL, RPL36A, RPL23, DRAXIN, VAMP5, NAP1L1, MRPS18B, ZNF205, NFKBIE, POLR2F, GPANK1,
UCP2, KHDC1, ZNF385A, EEF1B2, GSTP1, RPL30, MRPL11, RSL1D1, AC012314.1, AC012314.2, AC012314.3, AC012314.4, AC012314.5, AC012314.6, RPL39, DEFA1, CYBA, CIAO2A, MRPS5, ABHD8, PDE6G, ZMAT5, ETV4, RUNDC3A, GAST

Transcription factor: YBX3 (Y-box binding protein 3)
